Organism: Caenorhabditis elegans
Source: WormCat

Genes (31):
C47A4.1, dnj-1, dnj-10, dnj-11, dnj-12, dnj-13, dnj-14, dnj-15, dnj-16, dnj-17, dnj-18, dnj-19, dnj-2, dnj-20, dnj-21, dnj-22, dnj-23, dnj-24, dnj-26, dnj-27, dnj-28, dnj-29, dnj-3, dnj-30, dnj-4,
dnj-5, dnj-8, dnj-9, F54F2.9, K07F5.16, Y73B6BL.12

Category: Chaperone: DnaJ domain
